Organism: Homo sapiens
Source: Enrichr library DepMap WG CRISPR Screens Sanger CellLines 2019
Set type: genes whose CRISPR knockout reduces the fitness of a cancer cell line
Resource: https://depmap.org/

Genes (662):
MRPS25, CEP350, RGPD2, GTF3C4, ISY1-RAB43, FECH, METAP2, INTS10, BNIP3, COG2, VMA12, TOMM70, ATP5F1C, MGAT1, MRPS35, HNRNPF, GEMIN2, DHRSX, GTF3C3, TUBE1, IMPDH2, TSEN15, FARS2, MARS2, PDCD6IP,
CWF19L2, TELO2, H2AC20, WFDC9, CNTNAP3B, INTS5, ALG8, H2AB1, CEP44, C12orf75, COPS3, SLIRP, AK4, ATP5PB, ELP2, TAFAZZIN, DAP, BARD1, NXT1, FCGR1A, GFM1, TIPARP, SLC25A38, TMEM242, TUBG2,
RTTN, YPEL5, GCSH, KRTAP4-7, CKS2, PYURF, ZNF705D, BTBD7, URM1, IDI1, COX6B1, ASH2L, MRPL27, NOLC1, CAMLG, MRPL50, UFM1, AIFM1, H3C15, PPP2R3C, PFDN5, MCMBP, BOD1L1, EMC7, MRPL14,
MRGBP, UFC1, TAF13, UBE2D4, BRD7, EEF1G, MRPL44, TAF2, SRP14, MRPL49, DDX28, NKAPD1, NUMA1, SREBF1, NHLRC2, LUC7L2, TFDP1, KRTAP5-3, GOT2, EMC4, HSPD1, ZNF236, CRIPTO, TADA3, NFYB,
RMI1, GTF2H2, CCNL1, CCDC12, CCNC, HNRNPM, NDUFB6, HSCB, HIGD2A, ASCC1, COX14, VMA21, MYBL2, UBA3, RBM10, MRPS22, H2BC21, TMEM258, PKN2, LMO7DN, H2BC5, MED12, RBM28, MIX23, SEC61B,
PPP1R15B, IMMP1L, FMC1-LUC7L2, TAF1D, TRIP13, THG1L, SPRR2G, VPS37A, PDCD5, MED26, NMT1, NRBF2, KRTAP5-8, INTS15, CIRSR, CMTR1, UFSP2, TARS2, GET3, DEFB4A, UFL1, ZNF212, GPHRA, COG3, KDM8,
MRPL4, VPS51, GPATCH1, H4C11, CTC1, TBCE, PCNT, CTDNEP1, FAM168A, VPS53, SARS2, POU2F1, TTC4, KDM1A, MRPL41, DHPS, FDXR, IDH3A, PAXBP1, PRDM10, MMS19, MRPS6, CUL2, DNAJB6, YME1L1,
VMA22, INTS12, MCPH1, TSEN2, CEPT1, COQ4, MAEA, MRPS24, SNAPIN, FUBP1, NSMCE3, VPS16, CD3D, XAGE3, NOC3L, FIS1, TBCC, KRTAP12-4, MYH9, NOP9, BCS1L, MBTPS1, UBIAD1, NUP35, DDX55,
TOR1AIP2, ZNHIT6, COA5, EIF4G1, DCP2, MOCS3, DNLZ, NDUFAB1, STAG2, ACO2, WAPL, TTF1, SNX5, RBM48, DOLK, ALG13, PIK3R4, AHCY, SMS, IPO7, SLC4A7, MRPL37, LLPH, UGP2, TPRKB,
MRPL46, HAPSTR1, MAD2L1BP, GPHRB, EIF3H, SCGB1C1, BIRC6, OXA1L, LSM10, ARF1, MRPL17, RNF40, RPUSD4, CNOT1, SRF, ZBTB12, ALG5, ZNF143, BRAP, XRN1, ATP5MGL, GMNN, PGS1, HUWE1, TOMM20,
HYOU1, NR2C2AP, ASCC3, RNF103-CHMP3, MRPL23, SEC63, RRP36, TRAIP, KIAA1143, PFN1, DNAJC11, TWNK, TSEN34, MBTPS2, POC1A, UBA5, VTI1B, ANLN, ADAT2, USP8, COG6, KANSL1, POLRMT, MRPL20, PIGC,
NDC1, PRKRIP1, UBE2H, GTF3C5, CLPB, COX19, PTTG2, MRPS28, SUPT4H1, KRTAP5-5, OSBP, RAP1B, MRPL32, VDAC2, RPP25L, RPL29, TRIM48, BUD13, RLIM, MRM2, NFYA, CACYBP, SMG7, CSTF1, YARS2,
MRPS18B, POLR2M, UQCRB, UQCRQ, CXXC1, ARPC2, OSTC, TFAM, CYB5B, MCTS1, ACLY, PRAC1, TIMM29, MRPS12, RPN2, FAAP24, ZMAT5, SCAP, MRPL30, SHC1, ISCA2, CMC1, CAB39, MRPS31, MRPL22,
ZNF85, DNAAF10, EXOC1, ZRSR2, PELO, NSMCE4A, MRPL48, CTU2, SSBP1, ZNHIT1, NAE1, POLR1D, CEND1, FH, CCDC86, RPL36AL, STIL, CXCL2, WAC, EGFR, TXNRD1, UROD, ARFRP1, SIGLEC11, FTSJ3,
ARL4A, NIT2, NDOR1, MMGT1, MRPL3, PSMG2, NBAS, IER3IP1, TRUB2, GFER, TIMM17A, CHCHD3, MARCHF5, CEP55, ATP5F1B, CHORDC1, ADH5, EMC3, PTDSS1, UQCRH, SLC25A33, HMGB1, TIMM22, MRPS5, TYMS,
SURF6, NUP58, TRMT10C, CTPS1, MVD, RAB1B, PTMS, ORC3, MYL12A, PIK3C3, YEATS4, NOSIP, MRPL10, MRPS27, PSMD8, FAM86C1P, DCPS, TYRO3, SNRPA, DEFB103B, KRTAP19-6, METAP1, AQP7, ATL2, DNAJA1,
DLST, MRPL38, POLR1E, MRPL19, C2orf76, ZNF486, MRPS11, RTCB, PLAC9, NARS2, ZC3H13, REV3L, ZNF574, PPP1R14B, PARL, FLII, ELP6, PARS2, NOP2, VEZT, MTFMT, RNF8, NOC4L, C19orf53, ZNF285,
ATP5PD, VRK1, H2AZ1, ING3, LEMD2, ADAR, SOFU1, GLMN, EARS2, HBS1L, SNAP23, MRPS23, RPL26L1, CCNB1, NELFE, TOE1, ORC5, NAF1, CDIPT, TLK2, MRPL28, BTF3, AARS2, PPP1R35, USE1,
YWHAE, MRPS26, FXN, MRPL11, EIF4E2, COG1, SPRR1B, HSD17B10, PRR23D1, IL6ST, RALBP1, TAF5, CENPH, SYNCRIP, MTPAP, COG7, UBA6, OGDH, SDHD, SRPRB, NELFA, PNKP, AIRIM, KRTAP4-4, ACTR3,
BRD2, FKBPL, CEP85, G3BP1, MRPL24, DROSHA, TFAP4, ITGA1, LRPPRC, MRE11, COX20, MCL1, SNRPC, MRPS34, TRMT61A, ZNHIT3, ELP5, EXTL3, NOP53, CCAR1, PITRM1, CFAP20, RPL10, LSM12, WARS2,
MRPS17, MED24, MATR3, TM9SF2, ZCCHC7, AURKAIP1, TFB2M, TM2D2, YIPF5, VPS72, PTP4A1, WNK1, WDR7, GATB, XPO5, STN1, UQCRC1, H3C1, RRAGA, MTG2, NSUN4, FNTB, EDF1, MTIF2, ZW10,
EFR3A, STT3A, TAF8, NSMCE1, SEC62, MRPL55, SPICE1, TIMM8A, PDSS1, ATP5ME, MED8, BOLA3, NAMPT, MRPL43, BTAF1, MIS18A, HSF1, WDR55, STARD7, MNAT1, VPS35, RELA, MAU2, VPS13D, TFG,
TADA2B, SVBP, DMRTB1, NSMCE2, PGM3, GET1, ISCA1, NAA30, DPY30, VHL, TIMM23, CTU1, EP400, ATP5PO, CLASRP, OIP5, SASS6, POLG, PMVK, SLC35B2, MRPL21, TPI1, LARS2, ADAT3, CFL1,
CRLS1, HSPA13, CIT, CHMP5, NAA25, QRSL1, DDX51, TEFM, MRPS2, AGAP6, DDA1, TRNAU1AP, NGRN, UQCRC2, YY1, RPS19BP1, UTP3, SUCLA2, LAGE3, SPNS1, TRMT6, PLA2G10, ATP23, SFSWAP, LGALS9,
MRPL9, MRPL52, NDUFA11, USP7, HEPN1, MRPL33, ACTB, DHX30, CCDC174, MRPL16, RBM18, GOLT1B, TUBA3D, COA7, PPP1R1A, TAMM41, LIMS4, TAF3, MRPS16, NKTR, CAPRIN1, ALG10, PPP2CA, ATP6V0E1, MRPL54,
NDUFS5, ILK, RNASEK, ZNF431, MRPS33, GABPB1, PSMG1, ELOF1, PPA2, DNMT1, GTF2H3, TMEM167A, MRPS30, DHX33, DOHH, MRPL18, ODR4, PINX1, ARID2, RANBP2, DPAGT1, FAR2, GNB1L, TBL1XR1, RBSN,
FNBP4, SHQ1, RIC1, SKP2, POLR1G, NUTM2F, CENPT, MPHOSPH6, GAR1, POLR3D, RNF168, NAA38

Set: CAL-27
